Organism: Homo sapiens
Source: Probes & Drugs

Targets (16):
- CA1 (carbonic anhydrase 1): biochemical pActivity 5.01
- CA12 (carbonic anhydrase 12): biochemical pActivity 5.26
- CA13 (carbonic anhydrase 13): biochemical pActivity 4.07
- CA14 (carbonic anhydrase 14): biochemical pActivity 4.84
- CA15: biochemical pActivity 5.03
- CA2 (carbonic anhydrase 2): biochemical pActivity 4.97
- CA3 (carbonic anhydrase 3): biochemical pActivity 5.18
- CA4 (carbonic anhydrase 4): biochemical pActivity 5.11
- CA5A (carbonic anhydrase 5A): biochemical pActivity 5.24
- CA5B (carbonic anhydrase 5B): biochemical pActivity 5.07
- CA6 (carbonic anhydrase 6): biochemical pActivity 5.09
- CA7 (carbonic anhydrase 7): biochemical pActivity 5.39
- CA9 (carbonic anhydrase 9): biochemical pActivity 5.43
- DRD1 (dopamine receptor D1): cellular pActivity 8.96
- MAOB (monoamine oxidase B): inhibitor
- TYR (tyrosinase): biochemical pActivity 5.03

Compound: PHBA
